Organism: Homo sapiens
Source: Enrichr library Rummagene kinases
Set type: gene sets mined from supplementary tables of open-access papers
Resource: https://rummagene.com/

Genes (12):
GGA1, DUSP11, NUP35, PPP3CA, PADI1, NSG1, NDEL1, ODC1, NET1, VANGL2, TPP1, GLRX3

Gene list: PMC10139944-mmc1.xlsx-S10 Paralog Kinase interaction-CMK2-CAMK CAMK2G
Study: PMC10139944
